Organism: Homo sapiens
Source: Harmonizome dataset DisGeNET Gene-Disease Associations
Set type: disease
Association: gene-disease associations curated from genetic association studies
Measurement: genetic association by data aggregation from genome-wide association and other genetic association studies

Genes (46):
- MRPL28 (mitochondrial ribosomal protein L28)
- TRPC1 (transient receptor potential cation channel subfamily C member 1)
- STK11 (serine/threonine kinase 11)
- CAST (calpastatin)
- MBTPS2 (membrane bound transcription factor peptidase, site 2)
- CAT (catalase)
- BRAF (B-Raf proto-oncogene, serine/threonine kinase)
- BCL2 (BCL2 apoptosis regulator)
- SAT1 (spermidine/spermine N1-acetyltransferase 1)
- VDR (vitamin D receptor)
- CLDN11 (claudin 11)
- HPGDS (hematopoietic prostaglandin D synthase)
- CCND1 (cyclin D1)
- MMP12 (matrix metallopeptidase 12)
- H2AX (H2A.X variant histone)
- TP53 (tumor protein p53)
- OGG1 (8-oxoguanine DNA glycosylase)
- SPTLC1 (serine palmitoyltransferase long chain base subunit 1)
- HRAS (HRas proto-oncogene, GTPase)
- CTSC (cathepsin C)
- NR0B1 (nuclear receptor subfamily 0 group B member 1)
- APEX1 (apurinic/apyrimidinic endodeoxyribonuclease 1)
- GSTM1 (glutathione S-transferase mu 1)
- SDHD (succinate dehydrogenase complex subunit D)
- UVRAG (UV radiation resistance associated)
- SUB1 (SUB1 regulator of transcription)
- RPE65 (retinoid isomerohydrolase RPE65)
- DSP (desmoplakin)
- POMP (proteasome maturation protein)
- CDKN2B (cyclin dependent kinase inhibitor 2B)
- CKAP4 (cytoskeleton associated protein 4)
- XRCC1 (X-ray repair cross complementing 1)
- TP63 (tumor protein p63)
- GSTM2 (glutathione S-transferase mu 2)
- CDKN2A (cyclin dependent kinase inhibitor 2A)
- MPO (myeloperoxidase)
- KEAP1 (kelch like ECH associated protein 1)
- PIK3CA (phosphatidylinositol-4,5-bisphosphate 3-kinase catalytic subunit alpha)
- NXT1 (nuclear transport factor 2 like export factor 1)
- KRT6A (keratin 6A)
- DMD (dystrophin)
- FGFR3 (fibroblast growth factor receptor 3)
- SLURP1 (secreted LY6/PLAUR domain containing 1)
- EGFR (epidermal growth factor receptor)
- NFE2L2 (NFE2 like bZIP transcription factor 2)
- NOTCH1 (notch receptor 1)

Gene list: Keratosis
Link: https://www.disgenet.org/browser/0/1/0/C0022593
